GO term: system development
Species: Gallus gallus
Database: Gene Ontology annotations
Description: The process whose specific outcome is the progression of an organismal system over time, from its formation to the mature structure. A system is a regularly interacting or interdependent group of organs or tissues that work together to carry out a given biological process.
Identifier: GO:0048731
Parent terms: is a anatomical structure development; part of multicellular organism development
Child terms with annotated genes: skeletal system development (163); urogenital system development (8); vasculature development (191); immune system development (54); nervous system development (940); central nervous system development (324); peripheral nervous system development (26); ventricular system development (4); limbic system development (11); preganglionic parasympathetic fiber development (4); endocrine system development (33); exocrine system development (8); autonomic nervous system development (25); enteric nervous system development (11); sympathetic nervous system development (11); parasympathetic nervous system development (6); sensory system development (136); digestive system development (47); pharyngeal system development (17); respiratory system development (39); hepaticobiliary system development (20); reproductive system development (60); renal system development (117); circulatory system development (361)
Aspect: biological process
Further genes annotated only to more specific terms: 1432
Evidence codes: IEA electronic annotation

Genes annotated directly: involved in, IEA (63):
A0A8V0XN14 A0A8V0YIC8 ACTL6A ATOH1 ATOH7 ATVR1 BMP4 BMPER CD44 CER1 DLL4 EPHB1 EPHB2 FBN2 FBN3 FBXW7 FOXE1 FOXE3 FRAS1 FZD5 FZD8 HES5B HESC HNF1B INHA
INHBA ISL2 JARID2 KDR KIF26A KIF26B LAMB3 LEPR LHX1 LOC100859467 LOC112531056 LOC419074 LRP5 MIA3 MKKS NAGLU NTRK3 NUP133 PAX2 PAX6 PITX2 RAB23 RASA1 SCN5A SEMA3B
SEMA3F SIM1 SIM2 TGFB3 TNN TRAF3IP1 UBE3A WNT2 WNT2B WNT3 WNT3A WNT7A WNT7B
